Organism: Mus musculus (genes given as human orthologs)
Source: Harmonizome dataset Allen Brain Atlas Adult Mouse Brain Tissue Gene Expression Profiles
Set type: tissue
Association: gene-tissue associations by differential expression of gene across tissues
Measurement: gene expression by in situ hybridization

High expression (658):
IFITM5, HIF1AN, ANKLE1, SPAG6, ZNF800, PEX2, MMGT1, YWHAB, LRRIQ4, ARL8B, CSNK1G3, GTSE1, RTF2, PLAUR, LYAR, TET3, OVOS2P, MPHOSPH6, LPCAT3, PIN1, CFAP74, ASH1L, C9orf40, PCDHA10, SORCS1,
THNSL2, OR6F1, TXNDC15, EFHD2, BOLL, TUT7, GPI, CAMK1G, CASP7, EIF2AK3, TRPM6, LRRC56, MRGPRX2, GMPR2, C7orf25, KLHL20, APBB1IP, MICAL1, SCN1B, MTRF1L, MEIOC, TNPO3, TBC1D8B, CDH26, DUSP29,
IPMK, GLIS1, CDPF1, USP10, FERD3L, LYSMD4, ATP1B4, WDR83, THOC1, NDEL1, GPR21, PRKAA2, ROS1, TVP23B, PTK2, LACTB, TBC1D19, GPR162, PODN, OR10S1, FARP1, INTS13, MYL1, LOC100129924, H2AZ2,
PDLIM1, GMEB1, RYR2, SPMAP2, MAPK8, POLR3H, MTA1, LLGL2, GPR143, MYO9B, CCHCR1, DNAJC14, NSMCE4A, DPY30, SSU72, ZNF648, PURB, ISG20L2, TMEM200A, CA5B, CCDC138, GPD2, POLA2, ARFGAP3, CLEC4F,
ROR1, ZNF560, BLOC1S1, ARC, SLC17A5, GPAM, ZAR1, GAL3ST1, TAF9, TAF11, AMBRA1, IL17RA, TNNT3, RPS27A, MYL4, CNEP1R1, BCL2L11, C1RL, LHFPL1, ANKRD33B, TSSK2, LCN12, LOC101928220, ELL2, RPUSD1,
SUN1, BBLN, DSN1, NIBAN1, ACTR1B, UBIAD1, POLR1H, FAM110D, RPL7L1, L3MBTL3, PABPN1L, HABP4, MTX1, C6orf141, KNSTRN, CCDC28A, MTMR7, PIP5K1C, BBIP1, ZNF281, FEZF2, MAEL, MIXL1, ENDOV, SFTPA1,
PFKP, JMJD4, FOXN2, DTWD1, FGF9, CCN1, SLC30A4, SEPHS1, ADGRF2P, MIOS, NADK2, NBEA, TIMM8B, PDAP1, DNASE2B, PIK3R5, BNIP1, ATRIP, PPP1R3B, CREB3L4, AKIRIN1, ACSS3, HEBP2, ARL11, MCM7,
NDFIP2, OSBPL10, OR5J2, WDFY4, UEVLD, RELL1, FHIP1B, VAC14, GOSR1, SAFB, SMYD5, SIGLEC10, FNDC11, SCN4A, ZC3H14, TMEM220, KRT24, POLI, ZNF593, CDC26, SIRT7, ACYP1, MIMS2, BPIFB3, F7,
ASAP1, DDX19A, CD7, GRAMD1B, FOXD2, NRAS, LYRM1, NFYB, MYL6, EIF4E, STARD3, LRWD1, OPN4, UTP14A, RAB3D, IRX6, IFI16, SUGCT, WASHC3, GPA33, UCHL5, HMGCR, OR13A1, SH3GL2, TDP1,
GSX2, DCBLD2, RALGAPA1, ASPSCR1, NEURL1B, PYCR2, UBR7, LRP11, DAPK3, CAV2, EXTL1, EED, TCEAL5, CEP55, DNAH14, FBXO9, MYO1F, PJA2, IER5, ZC3H10, OXCT1, SLC30A7, PTRH2, NUDT14, YIPF3,
CYB5R4, FBRSL1, CCKBR, ADCK1, ATAD1, MAP7D1, ZNHIT2, ZKSCAN8, PKM, MSTN, FDXR, NFKBIZ, SFRP4, BMAL2, MDFIC, ATG13, SNX5, SRPK1, HERC2, DYNLL1, CDK5R2, ARK2C, POLR2J, WDR33, INSIG2,
SMIM24, ZNF282, PRPF39, ORC1, CCDC9, F2RL1, TRPC4AP, ZNF428, ZNF667, ZNF598, JCAD, GRINA, SMG7, NUDCD3, B3GNT3, UNC13A, SLC39A1, EGR2, SUSD3, TBCE, ACP3, NTM, NEIL3, ZP1, EFNA1,
BRD7, NT5C, EI24, ADAMTS8, PPP1R10, PTCD3, SAMD7, MAST3, TAF5L, ARHGAP25, LACC1, ALDOA, SNX12, LIMCH1, CABLES1, NFYA, ZNF205, SLC9A4, THPO, PTEN, CYB5A, MTBP, ADNP2, WARS2, CDYL,
CHMP7, PIBF1, TMEM117, HSD17B4, MED14, ESRP1, OAZ3, DCLK1, TMEM86A, ZDHHC2, COX20, APH1A, PDCD10, DDX54, KCNK2, STRC, ERCC1, TIMM21, ZC3H12B, TP53INP2, TIMM17B, ZNF790, SPATA31F1, VIPR1, POU5F1,
CDKL5, DCAF12, LARP4B, TNPO2, EGR1, UGT2B7, GMPPB, NUCKS1, AGMAT, GNG12, SLC10A7, STAG2, PCK2, PHF21B, LINGO1, MAP3K5, ANKZF1, CD8A, FANCG, HOXB3, BFAR, LDAF1, SPPL3, ATG16L1, MMADHC,
THBS4, CREB3, TCTN3, SBDS, APOB, OCRL, UNCX, FEM1A, LAMC2, AQP2, GSC2, SNRNP27, AFG3L2, USP46, TANC2, SPC24, C12orf57, PIH1D1, ARSK, MRPL50, CRLF1, GNL3, MTHFS, GXYLT2, PPID,
BNIP3, BYSL, CNNM4, WDR45B, RHBDF1, NAA20, FAM110A, SKAP2, TBC1D20, TRIB1, FBXO48, DSC1, TLE4, ETV5, PRR3, ARFIP1, ZNF236, DNLZ, KCNT2, TM9SF3, FBXL16, GALNT7, CENPH, ABHD14B, RNF103,
FERRY3, SLC25A43, SPHK2, ARFGAP2, TFPI2, SSMEM1, POC1A, EHHADH, RAMP1, KCNMB4, ZNF169, KRT1, TMBIM4, MAN2A1, CBY3, ARHGEF18, NDUFS4, MED10, GRM3, SSX2IP, PHF1, HHIPL2, TRAPPC3, MMRN1, FBXW5,
SETD3, DNAJC28, SLC71A1, SEPTIN1, SLC25A44, RUNX2, ARL16, ARHGEF17, SELENOK, CPS1, ATF7, SLCO1B3, KLHDC1, LARP1, TMUB2, IGFN1, ENTREP2, RAP1GDS1, ZBTB33, STX1B, ADAM20, HECW2, SGTB, LPIN3, STXBP5,
ZNF267, PER2, FGR, EIF2B2, SLC1A5, XKR7, VRTN, ARL2BP, FAM76A, QTMAN, CYB561A3, UBTD1, TPM3, FCN1, TMEM179B, SPRY1, RAB28, FFAR3, KCNH7, THAP11, GTPBP1, EPHB6, RPS6KA3, SPRED2, SLC4A11,
KCNQ3, SEMA3E, TMEM121B, RBCK1, HKDC1, NPTX1, ORC6, JDP2, KCNN4, BORCS6, DDX25, RBM39, TMEM45B, ZFAND4, YRDC, NCALD, GTF3C4, CTPS2, PIERCE1, KCNMB3, UHRF2, CPOX, SATB2, B3GALT2, ASRGL1,
THY1, TERB1, RAD18, RNFT2, ALOX12B, PPIF, RTP4, MYOG, RAB1A, KAT14, POF1B, GRPR, TMEM132A, GPR20, TPT1, GCA, LIMA1, RWDD3, ALG3, STOM, KHDRBS3, SLAMF6, ADAM10, CHODL, WASF2,
UNC50, SERP2, DPY19L1, KCTD17, ITGB3, TMPRSS11E, ARL4D, AWAT2, ATP1A1, NCKAP1, ASCL2, GPR158, NSG2, FNDC3A, LMBRD2, STK10, CLK3, BANP, SIRPA, GPC2, DUSP9, TMEM178A, EGR3, ARHGAP1, VPS8,
CENPE, RRAS, HLA-A, KLF9, YEATS4, SDHC, GPKOW, GARRE1, KRT80, UBE2Q1, SLF1, STRBP, PDE4A, IL12B, ZNF280B, STUB1, PHTF2, DIRAS2, TSPAN7, OPN1SW, SFMBT1, ANG, DTX4, DAB2IP, CIBAR1,
KDM7A, TLR1, C16orf46, LYSET, KIAA1217, DKK3, GGT6, ZFP69, IGFBP4, TMPRSS15, HPRT1, ADAMTS20, KRT34, AMPH, CYTL1, HSH2D, SCGB1A1, OLA1, ADD1, PSMB3, TAS2R4, PTCRA, UBXN2B, NQO1, FADD,
SYTL2, SIRT3, PER1, HS3ST2, SMARCD3, TMEM88, VMA22, PHYHIPL, TIMM10B, HOXD13, LRRC41, TBC1D24, KLRG1, DYRK2, PCDHGB6, DGKH, ODAD3, UBE2L6, GNL2, PPP1R15B, WIPF1, GALNT9, CCK, BTBD8, KSR1,
NCR1, MCUR1, SAMD4B, LOC728637, AGXT, PRKAG1, KLC3, KMT2E

Low expression (745):
PDGFRL, LMOD2, GJB5, CDH3, OGFOD3, FIGN, CLDN12, LCA5L, GET1, IL17RC, SSC4D, SHROOM1, SPAG1, ADORA2A, PARP12, LRAT, RASIP1, CAMP, SLC12A8, DNM1L, CEP63, PALB2, TCL1A, GPX2, PTTG1IP,
MACROD1, TYW5, APOBEC3B, RIT2, RBM47, CAPN9, ENTPD2, REPS1, ITIH5, HOOK3, CHD7, ZNF182, SLC34A1, CDCA5, SLAMF7, IMPG2, KRT26, MFNG, TSSK1B, CD247, CYP2C9, ART4, NAA30, ISLR, MBD4,
PLD2, H1-8, DNAJB4, AXL, DNAAF2, SLC23A3, RCBTB2, OXLD1, CMTM8, SPP1, FBXO36, ANO1, FRRS1, DECR1, NADSYN1, VGLL1, PPP4C, C1GALT1, PLA2G4A, ELOVL3, STC1, BCHE, SLC7A6, FNDC7, FUT7,
SMTN, ADH7, GP1BA, ASPN, APOA2, MTM1, MEGF11, PSMG2, TLE5, CFAP161, AAMP, NANOS3, NAT1, TJP3, MOSMO, KIF12, BICRA, CETN1, SLC22A12, TMEM253, SRPRB, RBAK, TMEM185B, TMEM218, LRBA,
HLX, PLEKHN1, CASQ2, FABP12, TAS1R3, ZBP1, GRK2, SEPHS2, PCDHB2, ERAS, CCDC47, STYXL1, ERICH1, RNASE12, PLP2, EVA1A, MZT2A, KRTDAP, CTSS, INHBC, S1PR2, SFR1, KDF1, MED8, AHCYL2,
OR52J3, ADHFE1, LONP2, RAD51AP1, MAPK3, EXOC3L2, EVI2B, TAFAZZIN, CD177, CACNA1C, SMU1, NFATC1, CMPK2, SMIM3, SYAP1, MAVS, SERP1, TRIM31, CELA1, FXYD4, SAMHD1, TAP1, KCNH8, DOCK8, NDRG2,
SCPEP1, ROPN1L, RNF213, LRRC14B, SLC16A4, ENOX2, STAB1, SLC35A3, RAB39A, TCF19, CBX5, NUP93, DERL3, MIA2, RPS26, SERPINF1, ITIH3, RNF216, MSS51, ZBTB5, MGP, SLC22A13, DDX17, HGH1, OR10V1,
BCAT2, TCF7L1, DYRK1A, PWP1, ILF3, WBP4, STBD1, PDIK1L, DLK1, PPP2R1A, ZNF503, MUM1, REC8, PLXNB2, FLT1, RTL8C, ITGB3BP, PALM2AKAP2, ZCWPW1, DPP6, MYL12B, KCNQ1, USP50, THEM5, PRDM6,
SEC24C, CKAP2L, MSL1, TRNT1, TRIM9, CRLF2, SLC35F2, MYOC, SOD3, MIMS1, TAF15, CMKLR2, ALDH1L1, RAB13, WDR86, CLU, MED31, TMEM35A, CCNDBP1, EXOSC3, OAS1, RELB, BLTP2, PDGFRB, FKBP9,
CFD, TSR2, ZBTB49, NHP2, EFEMP1, HDAC11, BEST1, SDCBP2, NAA80, SLC9A8, TNIP3, KIAA0040, TOR1B, STRA13, WNT7A, CST3, DET1, CACUL1, LINGO4, ZNF276, MORN2, AGFG2, TEX35, FAM209B, BAMBI,
GNG7, PKNOX1, NPHP3, IDUA, HDC, HAS1, CRAMP1, BBC3, OR1M1, KCNE4, GJA5, PIK3C2B, ABCA12, IL1R1, GJA1, BMPR1B, LYZ, PPM1G, GOLPH3L, CHPT1, TLN1, SYTL3, RFX3, FBLN1, CAPN5,
CBLIF, TSN, ZNG1A, TMEM184B, TKT, SNAPC4, PPARGC1A, TMPRSS5, SERPING1, SLC26A6, UTS2B, ABCG2, WBP1, CDKAL1, HELB, PNP, CCL24, APPL2, TNS2, C5orf46, SURF4, CRYZ, CLEC10A, RAB22A, PDGFD,
KRCC1, NRL, DPPA4, DHCR7, OVCA2, FAM89B, PEBP4, P4HB, LGALS3BP, CCDC106, RAD9A, ISYNA1, C16orf54, PP2D1, ANXA2, PAPPA, LRIG1, MTSS1, KCTD9, TTF2, TNFSF14, HDDC2, ZIC5, FAM184A, AUH,
DNA2, ALS2CL, TM9SF4, SRP72, APOC4, TSTD2, CHAF1A, NHSL1, RTL3, SMS, MOB3B, ELMO1, G3BP1, ATP1A2, BCL2L1, FFAR4, KYAT1, FAM221A, ADAMTS18, NFE2L2, HIGD1A, DNAAF9, SPMAP2L, ARMH4, BRF2,
SLC1A7, SHROOM4, SPARC, AQP4, SBNO2, SLC30A10, TRIM68, USB1, REEP4, MPPED2, UBLCP1, CREB3L1, UPF1, TRIP4, ANGPTL4, GCNT3, STEAP3, FCGBP, STK36, BAIAP2L1, ANO6, PLD5, MSX1, VIM, FAM20C,
OR3A3, TMEM176A, FAM163A, UBR4, AKNA, ZNF687, SCRN2, SMG9, EDDM3B, IGSF3, NT5C3A, BEX3, RAD54B, AMER1, MAGEH1, RNASET2, PDCD2L, RIMOC1, NUTF2, PRCC, HAAO, COPG2, KDM4B, DBP, TTC24,
H1-6, LRRC20, CD8B, FASTKD3, MED28, SIT1, KCNH2, ANKRD23, ATP1A4, ARMC7, CPSF1, EFEMP2, EIF4A3, COL4A5, KMT2B, EIF5, RLIG1, CDH23, NXNL2, PIGB, DNAJC11, CACNA2D3, STIP1, PELO, VIL1,
SDC4, CSRP2, TMEM168, GLRA1, SCARB1, NUP98, ANKDD1B, PKIA, P2RX5, ZFHX3, CHAD, PPHLN1, TRIM2, MARCHF10, PI15, MARK4, TNRC6A, TXNIP, ZC3H11D, PDP2, PPM1J, METAP1D, ARL14, PPL, HACL1,
AURKB, BBS2, GNGT1, MYD88, ST7, COL13A1, ARL6IP1, TMBIM1, SPAG8, LOC728392, ISL2, KRT31, MAPKBP1, CP, PIAS2, ATP2B3, PDS5B, CFH, TFPI, RAB3GAP2, AMIGO2, ASB1, NFAT5, CFTR, IQCF1,
BANF1, MXRA8, NT5DC2, SH2B2, BCAN, ZNF358, SCN10A, MRPS5, ARPC2, TFAP2E, NFE2, EMC8, SHKBP1, TIMM29, AXIN1, FGF20, CHORDC1, NDUFS3, METRN, LYSMD3, MPEG1, CLDN5, PRRX2, SLC29A4, TMPRSS11A,
HBP1, MRPL32, KRT73, APOOL, FIG4, SHC1, CAPRIN2, MARCHF8, OR10C1, CIZ1, SYCP2, APOE, HAUS4, TAPBP, EBF3, SEMA7A, GEMIN4, COL11A2, LRMDA, TCEAL7, DYNLT1, CFAP418, ARHGAP6, GOLGB1, TBC1D9B,
TMUB1, HEMGN, WDFY1, MOK, MBD3L1, BRS3, NODAL, UFSP2, TAFA5, GALM, TSPO, ACY3, MYL9, KRT36, PPY, ELOVL4, PAPPA2, RASSF8, GABRG1, CCM2, CD200, AP2A1, LRRC34, MITF, FASTKD1,
NEK4, FITM1, ADAT1, PLEKHA8, P2RX6, FLVCR2, TMEM160, SMAD6, MAPKAP1, LTBR, FAM50A, SLC6A13, KIAA1328, GNA13, RTTN, SPAST, SBK3, ATP2C1, CD74, FGFR1, EPYC, KIAA2013, RUSF1, TSPAN8, GLRA4,
NDNF, MAP3K20, PCBD1, CCDC171, SPAG7, TMPRSS6, ADI1, FIBP, EPCIP, STX16, CCNO, PPP4R1, OR51S1, COL8A2, HES7, NOTCH3, NEK5, TRIM26, NEDD1, ZSCAN29, ANKRD22, NEDD9, NKIRAS2, UBE3D, DGAT1,
TIMP1, CALB2, MBOAT1, ZFYVE26, SLC25A24, GLI1, MAGED2, TMEM231, HEATR6, IFIT1B, PIGS, UBE2V1, TTLL12, LRRC10B, RASA1, EZH1, TINAG, ZNF423, MRPS11, FZD1, OR10Q1, SCARF2, CCRL2, VPS13C, NCOA4,
DRAXIN, ENAH, ZFX, ADAM28, MTIF3, AMDHD2, ATRAID, SPMAP1, ARMCX6, VAT1L, HPCAL1, SNAPIN, TLE3, RHEBL1, ZFR, TULP3, PIP4P2, RHOF, CYP2J2, ZNF775, SLC8A3, YARS1, NOP9, PAPOLB, ESCO2,
SPATC1L, SUV39H2, TBC1D23, CGRRF1, ERLIN1, TM7SF2, ISL1, PCGF5, SFPQ, EFS, PUF60, NMUR1, VARS1, LSM3, TMCO1, MAPKAPK5, DKK1, RPL7, ZSWIM9, INVS, HES2, LDLRAD3, COPA, C1orf174, EPC1,
SH3BP5, KERA, ZFAND2A, NANS, ACACB, FAM217B, BPIFA1, KLHL24, UBE2Q2, COL25A1, TRPM7, CACNG4, ECH1, THG1L, CPED1, ID4, MMP9, CSNK1G2, SLC25A32, MESD, SPATA33, DKK4, PDE6B, KLHDC8B, DONSON,
LAMP2, KRT27, PDIA6, HOXB13, LRCH4, ARRB2, DCP1B, GTPBP10, LAP3, USP9X, ADGRE5, BCLAF3, DSE, COLEC12, MYC, JARID2, HAL, MS4A7, OR1L8, BMP6, IRF1, CSK, PABPC4, ESR2, FBXO5,
SEMA4G, PRRC2C, TEX261, UBE3A, PIGX, ALDH1A2, PPP2R5D, CACNG5, PTHLH, PTRHD1, DDX5, EEF1AKMT2, INKA1, CHRNA2, GLDN, TXNRD3, ALDOC, LDHC, BCS1L, TMEM181

Gene set: Anterolateral visual area, layer 6a
